GO term: centriolar satellite
Species: Xenopus laevis
Database: Gene Ontology annotations
Description: A small (70-100 nm) cytoplasmic granule that contains a number of centrosomal proteins; centriolar satellites traffic toward microtubule minus ends and are enriched near the centrosome.
Identifier: GO:0034451
Parent terms: is a cellular anatomical structure; part of centrosome
Aspect: cellular component
Evidence codes: IDA direct assay; IEA electronic annotation; ISS sequence or structural similarity

Genes annotated directly (2):
- pcm1.L (pericentriolar material 1 L homeolog): located in, IDA PMID:10579718; IEA
- ssx2ip.S (SSX family member 2 interacting protein S homeolog): located in, IDA PMID:23816619; IEA

Genes annotated directly: located in, IEA (13):
bbs1.L bbs2.S bbs4.S bbs5.L bbs9.L ccdc61.L cfap53.L cstpp1.L mcrs1.L mcrs1.S mib1.L mib1.S wdr90.L

Genes annotated directly: located in, ISS; IEA (5):
odf2l.L, ssx2ip.L, cep20.L, tbc1d31.L, zmynd10.L
